CD4 T cells, Blood
Homo sapiens, singleCellBase

Subtypes: TEMRA subset; CD4-CTL cells cluster 1 and 2; CD4-CTL cells cluster 3 and 4; CD4-CTL effectors; CD4-CTL precursors; CD4 memory T cells; CD4 naive T cells; TH1; TH2; TH17; Treg; TFH; CD4+ T cells; IL7R CD4 T cells; Memory CD4 T cells; Naive CD4 T cells; Naive CD4+ T cells; CD4+ T-cells; CD4T
Papers: Massively parallel digital transcriptional profiling of single cells | Precursors of Human CD4+ cytotoxic T lymphocytes identified by single-cell transcriptome analysis | dropClust:efficient clustering of ultra-large scRNA-seq data | Acquired cancer resistance to combination immunotherapy from transcriptional loss of class I HLA | Human retinoic acid_regulated CD161+ regulatory T cells support wound repair in intestinal mucosa
Tissue: Blood

Markers, PMID 28091601 (1):
CD4

Markers, PMID 29352091 (2):
ZNF683, TBX21

Markers, PMID 29352091 (7):
- CRTAM (cytotoxic and regulatory T cell molecule)
- CX3CR1 (C-X3-C motif chemokine receptor 1)
- KLRG1 (killer cell lectin like receptor G1)
- PRSS23 (serine protease 23)
- SPON2 (spondin 2)
- TCF7 (transcription factor 7)
- ZNF683 (zinc finger protein 683)

Markers, PMID 29352091 (6):
- CD12
- CD28 (CD28 molecule)
- IL7R (interleukin 7 receptor)
- CD27 (CD27 molecule)
- JUNB (JunB proto-oncogene, AP-1 transcription factor subunit)
- LTB (lymphotoxin beta)

Markers, PMID 29352091 (2):
GZMB, NKG7

Markers, PMID 29352091 (3):
- IL7R (interleukin 7 receptor)
- JUNB (JunB proto-oncogene, AP-1 transcription factor subunit)
- LTB (lymphotoxin beta)

Markers, PMID 29361178 (3):
IL7R, CD27, CCR7

Markers, PMID 30250229 (1):
IL7R

Markers, PMID 30397350 (5):
- KLRB1 (killer cell lectin like receptor B1)
- CD25
- CD4 (CD4 molecule)
- CD45RA
- IL7R (interleukin 7 receptor)

Markers, PMID 30550791 (2):
- IL7R (interleukin 7 receptor)
- S100A4 (S100 calcium binding protein A4)

Markers, PMID 30550791 (2):
IL7R, CCR7

Markers, PMID 30550791 (2):
CD3E, IL7R

Markers, PMID 31022373 (1):
IL7R

Markers, PMID 31083348 (5):
- CYBA (cytochrome b-245 alpha chain)
- SRGN (serglycin)
- CD74 (CD74 molecule)
- ID2 (inhibitor of DNA binding 2)
- HCST (hematopoietic cell signal transducer)

Markers, PMID 31235509 (1):
TBX21

Markers, PMID 31235509 (1):
GATA3

Markers, PMID 31235509 (1):
RORC

Markers, PMID 31235509 (1):
- FOXP3 (forkhead box P3)

Markers, PMID 31235509 (1):
- BCL6 (BCL6 transcription repressor)

Markers, PMID 31235963 (1):
CD4

Markers, PMID 31332193 (3):
CD3D, IL7R, LDHB

Markers, PMID 31405383 (1):
- CD3D (CD3 delta subunit of T-cell receptor complex)

Markers, PMID 32070398 (2):
CD3, CD4

Markers, PMID 32070398 (2):
CD3, CD4

Markers, PMID 32094169 (2):
- CD3E (CD3 epsilon subunit of T-cell receptor complex)
- IL7R (interleukin 7 receptor)

Markers, PMID 32103029 (4):
CD4, IL7R, CD3D, CTLA4

Markers, PMID 32103029 (3):
CD3D, CD8A, IL7R

Markers, PMID 32377375 (2):
- CD3E (CD3 epsilon subunit of T-cell receptor complex)
- CD4 (CD4 molecule)

Markers, PMID 32377375 (2):
- CD3E (CD3 epsilon subunit of T-cell receptor complex)
- CD4 (CD4 molecule)

Markers, PMID 32377375 (2):
CD3E, CD4

Markers, PMID 32377375 (2):
CD3E, CD4

Markers, PMID 32402279 (4):
CCR7, CD3D, CREM, S100A4

Markers, PMID 32402279 (2):
- CCR7 (C-C motif chemokine receptor 7)
- CD3D (CD3 delta subunit of T-cell receptor complex)

Markers, PMID 32554932 (10):
CCR7, IL7R, LEPROTL1, PIK3IP1, RPLP0, RPS12, RPS6, RPSA, SARAF, SOCS3

Markers, PMID 32554932 (10):
- RPS6 (ribosomal protein S6)
- SPOCK2 (SPARC (osteonectin), cwcv and kazal like domains proteoglycan 2)
- CCR7 (C-C motif chemokine receptor 7)
- ZFP36L2 (ZFP36 like 2 zinc finger CCCH-type)
- LEPROTL1 (leptin receptor overlapping transcript like 1)
- SARAF (store-operated calcium entry associated regulatory factor)
- PIK3IP1 (phosphoinositide-3-kinase interacting protein 1)
- IL7R (interleukin 7 receptor)
- CD6 (CD6 molecule)
- LTB (lymphotoxin beta)

Markers, PMID 32650816 (2):
- CD8A (CD8 subunit alpha)
- IL7R (interleukin 7 receptor)

Markers, PMID 32707001 (6):
- CCR7 (C-C motif chemokine receptor 7)
- IL7R (interleukin 7 receptor)
- LEF1 (lymphoid enhancer binding factor 1)
- NOSIP (nitric oxide synthase interacting protein)
- RCAN3 (regulator of calcineurin 3)
- TCF7 (transcription factor 7)

Markers, PMID 32747814 (7):
CD3D CD3E IFI44L IFI6 IL7R IRF7 ISG15

Markers, PMID 32764665 (5):
- CCR7 (C-C motif chemokine receptor 7)
- CD3D (CD3 delta subunit of T-cell receptor complex)
- CD8A (CD8 subunit alpha)
- IL7R (interleukin 7 receptor)
- PTPRC (protein tyrosine phosphatase receptor type C)

Markers, PMID 32415749 (1):
- CD4 (CD4 molecule)

Markers, PMID 32623457 (2):
- MAL (mal, T cell differentiation protein (MAL blood group))
- CD4 (CD4 molecule)

Markers, PMID 33226961 (1):
IL7R

Markers, PMID 33270695 (4):
- CD3E (CD3 epsilon subunit of T-cell receptor complex)
- CD4 (CD4 molecule)
- IL7R (interleukin 7 receptor)
- S100A4 (S100 calcium binding protein A4)

Markers, PMID 33270695 (4):
CCR7, CD3E, CD4, IL7R
